KMS28BM
Homo sapiens, Harmonizome dataset CCLE Cell Line Gene Mutation Profiles

cell line derived from haematopoietic_and_lymphoid_tissue (Cancer Cell Line Encyclopedia)

Set type: cell line
Association: gene-cell line associations by mutation of gene in cell line
Measurement: gene mutation by hybrid capture sequencing

Genes (81):
- AAK1 (AP2 associated kinase 1)
- ADAM28 (ADAM metallopeptidase domain 28)
- ADGRG4 (adhesion G protein-coupled receptor G4)
- AKAP12 (A-kinase anchoring protein 12)
- ALPK1 (alpha kinase 1)
- ARHGDIB (Rho GDP dissociation inhibitor beta)
- ARHGEF10 (Rho guanine nucleotide exchange factor 10)
- ATIC (5-aminoimidazole-4-carboxamide ribonucleotide formyltransferase/IMP cyclohydrolase)
- ATR (ATR checkpoint kinase)
- AURKB (aurora kinase B)
- AURKC (aurora kinase C)
- BLNK (B cell linker)
- CACNB2 (calcium voltage-gated channel auxiliary subunit beta 2)
- CARS1 (cysteinyl-tRNA synthetase 1)
- CDK11B (cyclin dependent kinase 11B)
- CEP43 (centrosomal protein 43)
- CLPTM1 (CLPTM1 regulator of GABA type A receptor forward trafficking)
- CLTCL1 (clathrin heavy chain like 1)
- CNTRL (centriolin)
- CSPG4 (chondroitin sulfate proteoglycan 4)
- CSPP1 (centrosome and spindle pole associated protein 1)
- CUBN (cubilin)
- DGKB (diacylglycerol kinase beta)
- DST (dystonin)
- EP300 (EP300 lysine acetyltransferase)
- EPHA6 (EPH receptor A6)
- EPHB6 (EPH receptor B6)
- FLI1 (Fli-1 proto-oncogene, ETS transcription factor)
- FLNB (filamin B)
- FMN2 (formin 2)
- FN1 (fibronectin 1)
- GPC3 (glypican 3)
- GRIA3 (glutamate ionotropic receptor AMPA type subunit 3)
- GUCY2C (guanylate cyclase 2C)
- HNF1A (HNF1 homeobox A)
- HSP90B1 (heat shock protein 90 beta family member 1)
- ILK (integrin linked kinase)
- IRS2 (insulin receptor substrate 2)
- JAK1 (Janus kinase 1)
- KAT6B (lysine acetyltransferase 6B)
- KLK7 (kallikrein related peptidase 7)
- KRAS (KRas proto-oncogene, GTPase)
- LAMA1 (laminin subunit alpha 1)
- LMNA (lamin A/C)
- MAF (MAF bZIP transcription factor)
- MAML3 (mastermind like transcriptional coactivator 3)
- MAPK7 (mitogen-activated protein kinase 7)
- MAX (MYC associated transcriptional regulator X)
- MYLK (myosin light chain kinase)
- MYLK4 (myosin light chain kinase family member 4)
- NCAM1 (neural cell adhesion molecule 1)
- NEK4 (NIMA related kinase 4)
- NF1 (neurofibromin 1)
- NFIA (nuclear factor I A)
- NPR1 (natriuretic peptide receptor 1)
- NR1H2 (nuclear receptor subfamily 1 group H member 2)
- PAX3 (paired box 3)
- PAX5 (paired box 5)
- PDK4 (pyruvate dehydrogenase kinase 4)
- PIK3C2A (phosphatidylinositol-4-phosphate 3-kinase catalytic subunit type 2 alpha)
- PIK3C2G (phosphatidylinositol-4-phosphate 3-kinase catalytic subunit type 2 gamma)
- PLCG1 (phospholipase C gamma 1)
- PRKD3 (protein kinase D3)
- PRKDC (protein kinase, DNA-activated, catalytic subunit)
- PTPRD (protein tyrosine phosphatase receptor type D)
- RECQL4 (RecQ like helicase 4)
- ROBO1 (roundabout guidance receptor 1)
- RPGRIP1 (RPGR interacting protein 1)
- RPS6KL1 (ribosomal protein S6 kinase like 1)
- SIK2 (salt inducible kinase 2)
- STAT1 (signal transducer and activator of transcription 1)
- STK31 (serine/threonine kinase 31)
- TEC (tec protein tyrosine kinase)
- TNNI3K (TNNI3 interacting kinase)
- TP63 (tumor protein p63)
- TRIM42 (tripartite motif containing 42)
- TTN (titin)
- TYRO3 (TYRO3 protein tyrosine kinase)
- UNC13C (unc-13 homolog C)
- VEGFC (vascular endothelial growth factor C)
- WNK4 (WNK lysine deficient protein kinase 4)
